Organism: Sus scrofa
Source: Gene Ontology annotations
Aspect: molecular function
Evidence codes: IEA electronic annotation

Genes annotated directly (1):
- TRMT1L (tRNA methyltransferase 1 like): enables, IEA

GO term: tRNA (guanine(27)-N2)-dimethyltransferase activity
Catalysis of the reaction: guanosine(27) in tRNA + 2 S-adenosyl-L-methionine = 2 H+ + N(2)-dimethylguanosine(27) in tRNA + 2 S-adenosyl-L-homocysteine.
Identifier: GO:0160248
Parent terms: is a N-methyltransferase activity; is a tRNA (guanine) methyltransferase activity
